Curated gene-disease associations, Comparative Toxicogenomics Database
Organism: Homo sapiens

Tumor Lysis Syndrome: UOX (PMID 16313266)
Tumoral Calcinosis, Hyperphosphatemic, Familial: GALNT3 (OMIM 211900)
Tumoral Calcinosis, Normophosphatemic, Familial: SAMD9 (OMIM 610455)
Turcot syndrome: APC (PMID 7661930); MLH1 (OMIM 276300); PMS2 (PMID 10763829, 15077197)
Typhoid Fever: HLA-DRB1 (PMID 25383971)
Tyrosine Kinase 2 Deficiency: TYK2 (OMIM 611521)
Tyrosinemias: FAH (PMID 12899938, 23895425); HPD (OMIM 276710); TAT (OMIM 276600)
URIC ACID CONCENTRATION, SERUM, QUANTITATIVE TRAIT LOCUS 1: ABCG2 (OMIM 138900)
URIC ACID CONCENTRATION, SERUM, QUANTITATIVE TRAIT LOCUS 4: SLC17A3 (OMIM 612671)
USHER SYNDROME, TYPE IID: WHRN (OMIM 611383)
USHER SYNDROME, TYPE IIIA: CLRN1 (OMIM 276902)
USHER SYNDROME, TYPE IIIB: HARS1 (OMIM 614504)
UV-Sensitive Syndrome: ERCC6 (PMID 26972010); ERCC8 (OMIM 614621); UVSSA (PMID 22466610, 22466612)
Ulcer: DDIT3 (PMID 20668000); PPIF (PMID 20668000)
Ulnar-mammary syndrome: TBX3 (PMID 9207801)
Uncombable hair syndrome: PADI3 (OMIM 191480); TCHH (OMIM 617252); TGM3 (OMIM 617251)
Unconsciousness: CCK (PMID 6281507); TRH (PMID 6281507)
Unverricht-Lundborg Syndrome: CSTB (PMID 11814737, 25288807)
Upper Extremity Deformities, Congenital: EZH2 (PMID 26424790)
Ureteral Neoplasms: AHR (PMID 19755661)
Uridine 5-Prime Monophosphate Hydrolase Deficiency, Hemolytic Anemia due to: NT5C3A (OMIM 266120)
Urinary Bladder Calculi: AHR (PMID 22232670)
Urinary Bladder Neck Obstruction: PTGS2 (PMID 15311063)
Urinary Bladder, Neurogenic: CHRM2 (PMID 20624991)
Urinary Retention: EDN1 (PMID 15371886)
Urinary Tract Infections: NOS2 (PMID 9011564); POMC (PMID 6254450)
Urocanase deficiency: UROC1 (PMID 19304569)
Urofacial syndrome: HPSE2 (PMID 20560209); LRIG2 (OMIM 615112)
Urogenital Neoplasms: CDKN2A (PMID 17300232); TP53 (PMID 17300232); WNT7A (PMID 15751030)
Urolithiasis: APRT (PMID 3876264, 7766); GGCX (PMID 9471053); SLC26A1 (PMID 19002488, 20160351)
Usher Syndrome, Type IG: USH1G (OMIM 606943)
Usher Syndromes: CIB2 (PMID 23023331); MYO7A (PMID 15965244); PCDH15 (PMID 19309154)
Usher syndrome, type 1B: MYO7A (OMIM 276900); USH1C (OMIM 276900)
Usher syndrome, type 1C: USH1C (PMID 12136232)
Usher syndrome, type 1D: CDH23 (OMIM 601067); PCDH15 (OMIM 601067)
Usher syndrome, type 1F: PCDH15 (OMIM 602083)
Usher syndrome, type 2A: PDZD7 (OMIM 276901); USH2A (PMID 15025721, 9624053)
Usher syndrome, type 2C: ADGRV1 (OMIM 605472); PDZD7 (OMIM 605472)
Uterine Cervical Dysplasia: MTHFR (PMID 17303386); POU4F1 (PMID 20190800)
Uterine Diseases: CGA (PMID 20146381)
